Cyclic neutropenia
Homo sapiens, Orphanet rare diseases and associated genes

A rare primary immunodeficiency characterized by regular oscillations in blood neutrophil counts from normal or subnormal levels to severe neutropenia, usually with a cycle length of about 21 days. Symptoms during the neutropenic phase include fever, mouth ulcers, but also pneumonia, and peritonitis, among others. Mode of inheritance is autosomal dominant.

Identifier: ORPHA:2686
Parent terms: is a Congenital neutropenia

Associated genes (1):
- ELANE (elastase, neutrophil expressed): disease-causing germline mutation(s), PMID:14673143 PMID:10581030
